microRNA set: SERPINA4
Species: Homo sapiens
Database: miEAA, miRTarBase mature

microRNAs (25):
- hsa-miR-146b-5p
- hsa-miR-1183
- hsa-miR-4708-3p
- hsa-miR-589-5p
- hsa-miR-3127-3p
- hsa-miR-6792-3p
- hsa-miR-6073
- hsa-miR-2276-3p
- hsa-miR-20b-3p
- hsa-miR-544a
- hsa-miR-6749-3p
- hsa-miR-4287
- hsa-miR-7153-5p
- hsa-miR-6756-3p
- hsa-miR-142-3p
- hsa-miR-203b-3p
- hsa-miR-146a-5p
- hsa-miR-4255
- hsa-miR-4691-5p
- hsa-miR-141-5p
- hsa-miR-5088-3p
- hsa-miR-580-3p
- hsa-miR-4772-3p
- hsa-miR-4685-3p
- hsa-miR-1237-3p
